Organism: Homo sapiens
Source: Enrichr library DSigDB
Set type: genes related to a drug: targets, kinase assay hits, perturbation signatures and literature links
Resource: http://tanlab.ucdenver.edu/DSigDB/DSigDBv1.0/

Genes (20):
- ABCB1 (ATP binding cassette subfamily B member 1)
- ABCB11 (ATP binding cassette subfamily B member 11)
- ABCC2 (ATP binding cassette subfamily C member 2)
- ADIPOQ (adiponectin, C1Q and collagen domain containing)
- CAT (catalase)
- CCL2 (C-C motif chemokine ligand 2)
- CCL3 (C-C motif chemokine ligand 3)
- CYP3A4 (cytochrome P450 family 3 subfamily A member 4)
- ESR1 (estrogen receptor 1)
- IL1B (interleukin 1 beta)
- IL6 (interleukin 6)
- LEP (leptin)
- LMNA (lamin A/C)
- NFE2L2 (NFE2 like bZIP transcription factor 2)
- NR3C1 (nuclear receptor subfamily 3 group C member 1)
- RB1 (RB transcriptional corepressor 1)
- SMAD3 (SMAD family member 3)
- TDP1 (tyrosyl-DNA phosphodiesterase 1)
- TNF (tumor necrosis factor)
- ZMPSTE24 (zinc metallopeptidase STE24)

Gene list: Lopinavir CTD 00007472
